Pathway: Opioid proopiomelanocortin pathway
Species: Rattus norvegicus
Database: PANTHER Pathway, Enrichment Map gene sets
Identifier: P05917
Note: members projected from human orthologs

Genes (20):
- Gnb1 (G protein subunit beta 1)
- Gnai2 (G protein subunit alpha i2)
- Gng7 (G protein subunit gamma 7)
- Gnai3 (G protein subunit alpha i3)
- Gnai1 (G protein subunit alpha i1)
- Gng8 (G protein subunit gamma 8)
- Gnb4 (G protein subunit beta 4)
- Gng10 (G protein subunit gamma 10)
- Adcy7 (adenylate cyclase 7)
- Gng12 (G protein subunit gamma 12)
- Gnb2 (G protein subunit beta 2)
- Gnao1 (G protein subunit alpha o1)
- Oprd1 (opioid receptor, delta 1)
- Gng5 (G protein subunit gamma 5)
- Adcy2 (adenylate cyclase 2)
- Gnb3 (G protein subunit beta 3)
- Pomc (proopiomelanocortin)
- Gngt2 (G protein subunit gamma transducin 2)
- Gnb5 (G protein subunit beta 5)
- Gng3 (G protein subunit gamma 3)
